# rno-miR-133b

Organism: Rattus norvegicus
Source: miRecords validated targets

Validated targets (1):
- IGF-IR: PMID 19695767
